Organism: Mus musculus
Source: singleCellBase
Tissue: Pituitary

Markers, PMID 33373440 (1):
- Sox2 (SRY (sex determining region Y)-box 2)

Markers, PMID 31444346 (1):
- Sox2 (SRY (sex determining region Y)-box 2)

Cell type: Stem cells, Pituitary
Subtypes: Pituitary stem cells
Papers: Control of the Anterior Pituitary Cell Lineage Regulator POU1F1 by the Stem Cell Determinant Musashi | Pioneer and nonpioneer factor cooperation drives lineage specific chromatin opening
